Organism: Mus musculus
Source: Gene Ontology annotations
Aspect: molecular function
Evidence codes: IEA electronic annotation; ISO sequence orthology; ISS sequence or structural similarity

Genes annotated directly (1):
- Minpp1 (multiple inositol polyphosphate histidine phosphatase 1): enables, ISS; IEA; ISO

GO term: inositol hexakisphosphate 4-phosphatase activity
Catalysis of the reaction: myo-inositol hexakisphosphate + H2O = 1-myo-inositol 1,2,3,4,5-pentakisphosphate + phosphate.
Identifier: GO:0008707
Synonyms: 4-phytase activity; 6-phytase activity
Parent terms: is a inositol hexakisphosphate phosphatase activity
